# histone methyltransferase activity

Organism: Bos taurus
Source: Gene Ontology annotations
Aspect: molecular function
Evidence codes: IBA biological aspect of ancestor; IEA electronic annotation; ISS sequence or structural similarity

Catalysis of the reaction: S-adenosyl-L-methionine + histone = S-adenosyl-L-homocysteine + methyl-histone. Histone methylation generally occurs on either an arginine or a lysine residue.

Genes annotated directly (7):
- PRMT7 (protein arginine methyltransferase 7): enables, IBA
- PRMT6 (protein arginine methyltransferase 6): enables, ISS; IBA; IEA
- KMT5A (lysine methyltransferase 5A): enables, ISS
- SETMAR (SET domain without mariner transposase fusion): enables, IEA; IBA
- PRMT8 (protein arginine methyltransferase 8): enables, IBA
- NTMT1 (N-terminal Xaa-Pro-Lys N-methyltransferase 1): enables, IEA; ISS
- KMT5B (lysine methyltransferase 5B): enables, IEA; ISS

Genes annotated directly: enables, IEA (28):
- PRDM2 (PR/SET domain 2)
- SMYD3 (SET and MYND domain containing 3)
- PRMT2 (protein arginine methyltransferase 2)
- DOT1L (DOT1 like histone lysine methyltransferase)
- SMYD2 (SET and MYND domain containing 2)
- SUV39H1 (SUV39H1 histone lysine methyltransferase)
- SETD2 (SET domain containing 2, histone lysine methyltransferase)
- PRDM9 (PR domain containing 9)
- KMT2C (lysine methyltransferase 2C)
- SUV39H2 (SUV39H2 histone lysine methyltransferase)
- PRDM8 (PR/SET domain 8)
- EHMT2 (euchromatic histone lysine methyltransferase 2)
- EHMT1 (euchromatic histone lysine methyltransferase 1)
- NSD1 (nuclear receptor binding SET domain protein 1)
- SETDB1 (SET domain bifurcated histone lysine methyltransferase 1)
- SETD6 (SET domain containing 6, protein lysine methyltransferase)
- SETDB2 (SET domain bifurcated histone lysine methyltransferase 2)
- SETD7 (SET domain containing 7, histone lysine methyltransferase)
- NSD2 (nuclear receptor binding SET domain protein 2)
- SETD4 (SET domain containing 4)
- EZH1 (enhancer of zeste 1 polycomb repressive complex 2 subunit)
- G3X834
- NSD3 (nuclear receptor binding SET domain protein 3)
- ASH1L (ASH1 like histone lysine methyltransferase)
- A0AAA9SSU7
- EZH2 (enhancer of zeste 2 polycomb repressive complex 2 subunit)
- CARM1 (coactivator associated arginine methyltransferase 1)
- PRDM6 (PR/SET domain 6)

Further genes annotated to more specific terms (16):
- SETD1A (SET domain containing 1A, histone lysine methyltransferase)
- FBL (fibrillarin)
- KMT2A (lysine methyltransferase 2A)
- KMT2D (lysine methyltransferase 2D)
- KMT2B (lysine methyltransferase 2B)
- SETD5 (SET domain containing 5)
- PRMT5 (protein arginine methyltransferase 5)
- SMYD5 (SMYD family member 5)
- METTL23 (methyltransferase like 23)
- KDM6B (lysine demethylase 6B)
- PRMT3 (protein arginine methyltransferase 3)
- SMYD1 (SET and MYND domain containing 1)
- KMT5C (lysine methyltransferase 5C)
- TP53BP1 (tumor protein p53 binding protein 1)
- PRDM16 (PR/SET domain 16)
- SETD1B (SET domain containing 1B, histone lysine methyltransferase)

Identifier: GO:0042054
Synonyms: histone methylase activity; histone N-methyltransferase activity
Parent terms: is a protein methyltransferase activity; is a histone modifying activity
Child terms with annotated genes: histone H3 methyltransferase activity (38); histone H4 methyltransferase activity (15); histone H2A methyltransferase activity (2)
